hsa00750 Vitamin B6 metabolism
Homo sapiens, miEAA, miRWalk Pathways mature

microRNAs (19):
- hsa-miR-18a-5p
- hsa-miR-1260b
- hsa-miR-342-3p
- hsa-miR-504-5p
- hsa-miR-760
- hsa-miR-25-3p
- hsa-miR-155-5p
- hsa-miR-331-3p
- hsa-miR-92a-3p
- hsa-miR-16-5p
- hsa-miR-484
- hsa-miR-744-5p
- hsa-miR-1-3p
- hsa-miR-193b-3p
- hsa-miR-26b-5p
- hsa-miR-30a-5p
- hsa-miR-24-3p
- hsa-miR-324-5p
- hsa-miR-125b-5p
